Ganglioside GD2 (d18:0/18:0)
Homo sapiens, Harmonizome dataset HMDB Metabolites of Enzymes

Link: http://www.hmdb.ca/metabolites/HMDB11840
Set type: metabolite
Association: protein-metabolite associations by manual literature curation
Measurement: association by literature curation

Genes (39):
- B3GALT5 (beta-1,3-galactosyltransferase 5)
- B3GNT5 (UDP-GlcNAc:betaGal beta-1,3-N-acetylglucosaminyltransferase 5)
- CD1A (CD1a molecule)
- CD1B (CD1b molecule)
- CD1C (CD1c molecule)
- CD1D (CD1d molecule)
- CD1E (CD1e molecule)
- CPTP (ceramide-1-phosphate transfer protein)
- GBA2 (glucosylceramidase beta 2)
- GBGT1 (globoside alpha-1,3-N-acetylgalactosaminyltransferase 1 (FORS blood group))
- GLTP (glycolipid transfer protein)
- GLTPD2 (glycolipid transfer protein domain containing 2)
- GM2A (ganglioside GM2 activator)
- GPAA1 (glycosylphosphatidylinositol anchor attachment 1)
- LBP (lipopolysaccharide binding protein)
- NPC2 (NPC intracellular cholesterol transporter 2)
- PIGA (phosphatidylinositol glycan anchor biosynthesis class A)
- PIGB (phosphatidylinositol glycan anchor biosynthesis class B)
- PIGC (phosphatidylinositol glycan anchor biosynthesis class C)
- PIGF (phosphatidylinositol glycan anchor biosynthesis class F)
- PIGG (phosphatidylinositol glycan anchor biosynthesis class G (EMM blood group))
- PIGH (phosphatidylinositol glycan anchor biosynthesis class H)
- PIGK (phosphatidylinositol glycan anchor biosynthesis class K)
- PIGL (phosphatidylinositol glycan anchor biosynthesis class L)
- PIGM (phosphatidylinositol glycan anchor biosynthesis class M)
- PIGN (phosphatidylinositol glycan anchor biosynthesis class N)
- PIGO (phosphatidylinositol glycan anchor biosynthesis class O)
- PIGP (phosphatidylinositol glycan anchor biosynthesis class P)
- PIGQ (phosphatidylinositol glycan anchor biosynthesis class Q)
- PIGS (phosphatidylinositol glycan anchor biosynthesis class S)
- PIGT (phosphatidylinositol glycan anchor biosynthesis class T)
- PIGU (phosphatidylinositol glycan anchor biosynthesis class U)
- PIGV (phosphatidylinositol glycan anchor biosynthesis class V)
- PIGW (phosphatidylinositol glycan anchor biosynthesis class W)
- PIGX (phosphatidylinositol glycan anchor biosynthesis class X)
- PIGY (phosphatidylinositol glycan anchor biosynthesis class Y)
- PIGZ (phosphatidylinositol glycan anchor biosynthesis class Z (Gwada blood group))
- PLEKHA8 (pleckstrin homology domain containing A8)
- PLEKHA8P1 (pleckstrin homology domain containing A8 pseudogene 1)
